Set: embryonic cell line
Species: Homo sapiens
Database: Harmonizome dataset TISSUES Text-mining Tissue Protein Expression Evidence Scores
Set type: tissue
Association: protein-tissue associations from automated text-mining of biomedical literature
Measurement: association by text-mining

Genes (1642):
HRAS, SRC, ZHX2, GRP, ALPL, ALPG, ALPP, FOS, JUN, FGF1, INS, RUNX2, AKT1, BGLAP, FN1, BMP2, CDC42, KRAS, FGF2, PSMC6, IGF1, MCF2, RAC3, RAC1, TP53,
PLEK, INSR, TGFB1, ADCY2, GRB2, EGFR, SP7, CCND1, CDK2, GLB1, MAPK14, VCL, IBSP, ABL1, TNF, PDGFB, PTH, TRAF3, FGF4, NGF, SPP1, KNG1, SRF, ERBB2, NANOG,
PLCG1, PTPN11, EWSR1, ARRB2, CASP3, CDKN1A, ODC1, IRS1, CRK, MYC, CALM2, CALM1, CALM3, STAT3, MAPK8, PXN, TNFRSF11B, FES, RET, WNT3A, NRAS, RAB1B, GSTA4, CDK4, BMP4,
CSF1R, GSTA2, GSTA3, GJA1, GSTA1, CREB1, JAK2, TLR2, RASA1, MYOD1, RAP2B, PPARG, MDM2, SAR1A, DHFR, ALB, HSPA4, ARF3, IL6, EGR1, ARRB1, SCN5A, ACTG1, CASR, RALGDS,
TRPC5, RHOB, FGFR2, COL1A2, GRK2, NMB, IGF1R, PTPN12, GATA4, LY96, PTPA, PLG, RRAS2, PTGS2, PTPN3, PTPRD, SEBOX, ACTB, TRPC6, RARS1, LGALS4, TLR4, PTHLH, CBL, TRPV1,
DNAH8, CTSL, KRT3, CAV1, CSK, NR3C1, ABCG2, CDKN2A, SCN4A, GNAQ, BCKDHB, NFKBIA, ABCB1, EIF2S1, SLCO1B1, PLA2G1B, HADHB, COL1A1, ETS1, H3-7, GRIN2A, FLI1, OPRM1, H3-3B, H3-3A,
MTOR, SP1, IFITM1, TSG101, CEBPD, RPS6KB1, FUT4, RALA, MARCKS, CDH2, TF, PARP1, HADHA, RPS6, TCF3, IL1A, CLNS1A, BAX, MAPK3, LOX, JUND, CFTR, ANK1, GRPR, SLCO2B1,
FGFR1, FYN, HDAC9, SLCO1B3, GNA11, REL, IL1B, GNA15, PCNA, STAT1, VAV1, KCNJ11, MYOG, TRPC3, FOSL1, P2RX7, MEF2C, RB1, RELA, ESR1, HDAC1, TNFSF11, NMBR, PRKD1, ABCC8,
BMP7, IGF2, TRPA1, RACK1, CDKN1B, MSX2, PKN1, ADRB2, EIF4E, RAP1A, CTTN, RAPGEF1, MSN, EZR, CHKA, P2RX2, GHR, HNF4A, PAK1, GAS1, SOX2, KCNA5, HSP90AA1, ARAF, RAC2,
CDH1, CAT, SLC22A1, SUCLG2, NOG, EIF3A, MMP2, DNMT3B, MAPK1, ALK, RASD1, KCNJ8, IRF2, GRIN2B, NPM1, TERT, MMP10, GSK3B, ACP3, PITPNB, GOLGA5, NOTCH1, HNRNPU, TRPC4, CHRNA4,
VDR, CCNT1, IFNA1, MET, TSPO, LPL, CD44, ITPR1, TRPC1, E2F4, ETS2, MBTPS1, RAB10, HGF, ERBB3, RGS2, SOD2, ARHGAP1, RDX, TAGLN, PTN, TUBA1A, PDE12, ID1, PTEN,
RRAS, NES, ATF4, MEOX1, ETV4, PAX3, CDK6, DDIT3, JAK1, NFIC, SLC22A8, IL3, CCNB1, PITPNA, PDGFRB, DNMT1, FOSB, MGAM, PLAU, CREBBP, SLC35A2, CLOCK, TPM1, MECOM, WNT1,
FURIN, TBP, DLX5, SMAD2, PTPN1, MMP9, ANXA5, MAPK9, KLF10, PLD2, H4C3, H4C2, H4C1, H4C6, H4C5, H4C4, H4C12, H4C11, H4C9, H4C8, CXCR2, H4C15, H4C14, PRKN, H4C13,
H4C16, IRF1, TRAF6, RNASEL, ERVW-1, EEF1A1, IRS4, AKAP13, AXL, GRIA1, DKK1, SURF6, H2AX, PXT1, ABCC1, XPO1, CDK20, LRRC8C, GAPDH, CSF1, MYD88, MNX1, SLC6A6, ERBB4, BCL2L1,
CDK1, GSN, TRPC7, CTSB, ECT2, CD34, SMAD4, CCND3, NKX2-5, LCK, TGM2, YY1, IKBKB, PSEN1, KHDRBS1, CRYAB, PTS, CSN1S1, ITGB1, IVL, MAX, CASP8, BMP6, EPS8, HDGF,
NOX1, PTH1R, SHH, MMP13, TIAM1, RGS4, CXCL8, TLR1, GAS6, RARA, TEK, PDGFA, ASCL1, CTNND2, DECR1, MAP4K5, NPNT, WT1, NTRK1, ELAVL1, TYRO3, TXN, PLCB1, CENPV, ORAI1,
RHOQ, IL2, LEF1, SIRT1, ITPR3, KCNE1, LDLR, CALCA, PRP4K, RYR2, SLC20A2, DNM2, ADRA1B, CACNA1H, CFD, PRKD3, JDP2, MYB, LRP5, EEF1A1P6, PLK4, TLK1, BMP3, SLC22A3, MIXL1,
FRS2, PPARA, FOXM1, RXRA, HOXA1, IGHV3-30, DVL1, ARHGAP35, MAP2K1, DCN, SCN8A, TNFRSF1A, LPO, FMN1, ARHGEF7, RNASEH2A, SMARCA4, CSNK2A1, TFRC, TOB1, UGT2B7, STK17B, RARG, MAZ, RAMP1,
SOS1, KAT2B, NEUROD2, MAP2K4, KCNH2, CCR5, GLI1, DAB2, SMAD5, ADM, PTCH1, PBX1, CDC25A, STK4, GADD45A, MARK2, ADCY6, NUCLEOLIN, LGALS3, FABP4, NDN, SPARC, KCNQ1, EIF4EBP1, KDR,
KCNMA1, PRDX5, JAG1, CD4, NFIX, SCN3A, TAC1, AR, PRMT5, GTF2B, JUNB, EFNB1, CCN2, RBM22, CEBPB, DOCK1, PTK2, LRPAP1, TFPI, CDK9, ADRB3, TOP1, MAP2, FASN, EDN1,
UCN, HMOX1, NGFR, TRPM8, AGTR1, HTR3B, SLC22A4, CSF2, IRF3, GRM1, TIMP1, USF1, PTGS1, ATM, STIM1, HIF1A, GCNT1, MYF6, STAT5B, FGR, AKT2, ABCA1, CALCR, GAS2, AZU1,
ABCC4, NF2, TNS1, TNC, ADRA1A, CRKL, MX1, GATA6, MYBL2, KCNJ3, PPP2CA, HBEGF, NFIA, CCKBR, EPS15, LHCGR, PDPK1, HSF1, HSPA8, FADD, NF1, SDC2, RYR1, MMP11, EEF2,
LYN, DLL1, S100A6, B4GALT6, EIF2AK3, CYP26A1, NTF4, PLAA, NPS, BDNF, PAX6, NTF3, ABCC3, CANX, VEGFA, SERPINH1, NAV1, GLI2, OSM, MYF5, GIT1, MAPT, MPZL1, ANXA2, NFAT5,
AFP, TRPV4, LAMP1, UGT1A4, CDH11, FGF7, NTRK3, PPP1CA, PER2, NFIB, MBP, HTR3A, SST, RAP1B, RAMP2, GCNT4, UGT1A9, CD22, GPX1, NMUR2, GRIN3A, PRKDC, CAV2, E2F5, CRHR1,
SGK1, NEUROD1, CLCN3, TLR6, PTPN6, KITLG, CHRNE, COL18A1, HDAC3, CD81, CSDE1, FGFR3, CTSS, CASP9, KCNJ2, AHR, TFAP2A, UNG, CAST, MYLK, RAMP3, RMDN1, CCDC25, FBXO30, SHB,
LGSN, CRABP1, PVR, HCN4, GCNT2, FSHR, TJP1, CCN1, BCL2, ZNF384, TICAM2, BMP1, PDE4A, SLC2A1, KCNQ5, EPHA8, PPP1R12A, PTGIR, UGT1A8, AFDN, MYEF2, PHEX, VASP, FGF8, GPX4,
MX2, YWHAB, NLE1, PSEN2, MYH6, RBPJ, CACNA1G, MAP2K3, CHCHD2, AMFR, NPPA, NUDT16L1, ATG5, EIF2AK2, RIPK1, MYH11, BTG2, TRIM4, RBM10, DLK1, GSTM2, AKAP12, TRADD, NEXN, BRS3,
P2RY2, PPBP, THBS1, KCNA4, SLC3A2, CWC22, TAF1A, PLAT, UGT1A5, ARHGEF1, NFATC1, ITGA2, ARF1, GATA2, SOX6, KCNQ2, HNRNPK, SPHK1, ZFP42, TRAF1, AXIN1, CENPW, SOCS3, FKBP4, TMEM143,
DAXX, ASAP1, MDK, GRIN2C, H1-0, HMGB3, FOXA2, BTAF1, FASLG, RALB, SCARB1, UGT1A1, IHH, DYRK1A, CALCRL, EDNRA, ZFP36, UGT1A3, LRP6, SLC22A7, SSTR2, MGAT5, PRMT7, PTGDS, HNF1B,
PDGFRA, ACKR1, ADAM10, JAG2, TYR, TGM1, PAX2, SLC26A3, GSTP1, CTNNB1, UGT1A10, SLC22A2, RBP2, TLR3, LPA, VPS26B, DCUN1D5, F2R, USP5, MAP3K11, EFCAB6, PLA2G4A, KCNA1, NPPC, ACAN,
E2F3, LIG1, CCK, KCNQ4, RFC1, TLR5, SPRY1, WNT10B, GADD45B, RAP1GAP, H2AC20, ELF4, RGL2, H2AC18, H2AC19, CXCR1, SPIN1, PROS1, MST1, TLK2, CTSK, RAB40AL, TFG, IRS2, CALR,
IGFBP3, SLC20A1, TAF15, OGT, TXLNG, HOXB1, E2F6, ATXN3, WNT11, SELENOS, DDX19B, KANK3, BIRC5, CRY1, NFYA, UGT1A7, HSPA9, PEX19, TPR, PIK3CB, ITGB8, EP300, MAP3K12, CNGA3, TRPM3,
FLT1, TRPV5, SDK1, ZBTB6, HNRNPA1, ATF6, PML, SOST, PKD1, NPR2, CA2, PRMT1, LEP, KIT, GRIA4, FAM177A1, BDKRB1, MAP4K2, TEC, RFC2, KRT12, NOC3L, VAV2, SP3, BEST1,
PSENEN, SLC6A4, DOK1, RIPK4, BACE1, THPO, HOXA5, ITGB4, ABCC2, KLF4, SMAD7, GBA1, MFNG, PGF, BGN, PLK3, GDNF, ACHE, SPRY2, IFT54, CCL2, HOXD4, PAX4, MAPRE2, TPP2,
CAV3, ATF3, FPR2, ZFP36L1, ITGB7, RHO, REST, TGFB2, SMAD3, GRAP2, NPSR1, VDAC1, FGF5, ID3, PMP22, TRPV3, TNFSF10, KCNN4, MAP3K5, GPX5, CCL13, ITGB3, ROCK1, CCNA2, TRPM7,
GPI, BDKRB2, GTF2I, PINX1, ENOX2, TRAF2, AKAP1, PDE4D, FKBP1A, STAT5A, CREB3, ARHGDIA, HNRNPC, ARF6, HCK, HMGA2, AHRR, FTH1, F9, M6PR, CYP1A1, USF2, SRSF1, CBX3, SCARB2,
FOLR2, KCNG1, CLCA1, FTL, SRI, PKM, SOX9, GJA5, MCRIP2, KAT5, DES, MMP1, GRIN2D, P2RX4, RARB, MARCKSL1, TLR8, PLAG1, ACAP1, EIF4G1, TACC3, FGFR4, GNG12, THBD, HNF1A,
TYK2, IRAK1, ARHGEF5, CARS1, CNOT10, CRIPTO, SREBF1, NOCT, PPIP5K2, PTGFR, ENPP2, PPM1J, CIB1, CD40, RPS6KA3, SALL1, NOS3, MAP4, POSTN, SFRP2, UHRF1, ITGB6, VPS26A, MECP2, TSHR,
HNRNPDL, DUSP6, TAP1, AGER, ITGA8, PLOD2, WNT5A, DUSP8, UBE2L3, MITF, FBLL1, ROS1, TSC2, ULK1, NEUROG1, KRT1, RGL4, CARD17P, NUDC, GFAP, ID2, NHERF1, IARS1, APP, P2RX3,
SAXO6, TEN1, GDF2, TBX5, CREB3L4, MEPE, ATIC, GAST, ADRB1, G3BP1, NELL1, PI3, DLG1, KCNE2, VMA22, UCK1, DCUN1D1, SH3PXD2A, HLA-B, CTDSP1, CCND2, HPSE, RAG2, CCDC6, WAS,
UCKL1, ALOX5, IGF2R, COLQ, E2F1, CXADR, TXNRD1, MKNK2, IL4, EXD3, CD40LG, CDC6, DCANP1, RASGRP2, POU3F2, USP17L2, STRBP, ETV1, ZFP57, ABI1, IGFBP6, PTTG1, UBE2H, F2RL1, DVL2,
FLNA, SP100, BTC, GRB10, MCRS1, HIC1, MICALL2, MSRA, EPHA2, CHRM2, LIPE, ADRA1D, CRY2, ROCK1P1, BAIAP2, RNF185, POU5F1, PSG5, COXFA4, BCAR1, EIF2AK4, PTPRN2, PLK1, DDR2, ADCYAP1,
EML4, ETV6, NEDD4, ICAM1, SOX17, GPAA1, PGM5, H6PD, TMEM258, MMP3, SMARCC2, IFNB1, RAPSN, NONO, TET1, CTCF, SLC22A5, FOXO1, CTSA, ACBD5, DUSP12, CTSD, LGALS1, HMGCR, PF4,
SSTR5, TPD52, PLA2G2A, H2AC8, H2AC4, BBOX1, LRRK2, UTF1, E4F1, NR6A1, BMX, YJU2, BMI1, PABPC1, CDC42EP5, ELANE, GRM5, CGB7, STAT2, LGALS7, RETSAT, PACSIN2, PLCL1, LMNA, TNFRSF12A,
PDZK1, UCK2, NMUR1, PIK3R2, ST8SIA4, BANF1, DOK3, MCM2, CCR1, CNR1, CGB5, ACAP2, CDCA3, TCF12, TCF4, NOX4, NCOR1, BECN1, CD55, B9D1, LDLRAD4, SHANK1, ARHGEF10L, GCG, SLC7A11,
CD36, STC1, MC1R, PRCC, FUS, NCAM1, PPP1R15A, KLHL2, TMEM108, P2RX1, PLOD1, ISL1, EIF3H, PTPN18, HOXD9, AREG, S100A13, CAPN7, HELZ, PBX2, DEPDC1B, EEF2K, SERPINA5, GDF5, YWHAE,
WNT2, NPTXR, PSMD10, P4HB, TRAF5, ADAM12, TOB2, TLR7, ZKSCAN7, MYBL1, MYOCD, ODF2, RFC5, RBCK1, CGB3, CGB8, NCSTN, DNMT3A, NRF1, TLR9, HSP90AB1, CREG2, BICC1, KCNAB1, EPB41,
CXCL12, HELLS, TFE3, KCNJ12, NTRK2, PTPRF, THRA, POMC, CAVIN1, PDLIM7, FRZB, CRABP2, SKP2, GOT2, KCNAB2, CXCL10, CBX5, C1orf35, DNTT, APOA1, SELENOK, ASGR2, TNK2, ORAI3, CIAPIN1,
SBNO1, SSTR1, DCTN1, KLF6, ALG14, CRH, PTPRA, ADRA2C, FHOD1, DNASE1, DKK2, KCNU1, CREM, SUZ12, PLCD1, FILIP1, RPS6KA1, ZNF37A, PCDHA9, GPM6A, SLC47A1, DDOST, MTR, RAPGEF3, TAAR1,
ENGASE, SAT2, ZNF423, RFC3, IQGAP1, POLDIP3, TNNT2, MAPK12, CREB3L2, DARS1, ASGR1, CD63, TPBG, CDIPT, GIPR, COPS5, TRIM27, SNW1, EIF3E, SLC22A15, ADA, SMURF1, RPL32, F2, USP4,
SERTAD2, MSX1, CTNND1, RIGI, ATXN7L3, SCGB1D1, MEF2A, TBXA2R, COX5A, ACTL6A, NUP98, BCR, RFC4, KCNK2, REV3L, CETN2, ZNF479, PRDX1, TSHB, ITGB2, GRK1, HPRT1, SGPL1, UBTF, MYH9,
EVPL, RNASE1, MCM4, TAF8, ADAM17, NFYB, LTBP1, CREB3L3, RAB5A, MYL12B, KANK4, SPTLC2, BMPR1A, NEFM, LYZ, GTF2A1L, IRF7, NOD2, KCNC1, DENND4A, EBF1, H2AC17, PLD1, TRPV6, XRCC6,
GGPS1, PDIA3, H2AC11, SLC8A1, FGF9, NDUFS6, TRHR, PLAAT4, SMO, DUT, TERF1, POR, SPI1, PIP4K2A, AKAP8L, VCAN, PPP1CC, EPOR, PEDS1-UBE2V1, PEDS1, RGN, ELAVL2, ESR2, DICER1, SUPT3H,
LTF, PIK3CG, ANXA8L1, RGS12, COL2A1, H2BC1, CFAP20, EREG, HOXB9, NCK2, GFI1, OGN, KCNA6, HSPH1, NID1, MKNK1, HES5, PAK3, TAB1, MYL2, MYO16, RGS8, DPPA3, CD74, AOC2,
WDR18, TH, SH2D1B, MORN1, SDF4, SLC22A13, TLCD3A, ARHGEF2, PTPRH, FST, AGO2, WNT6, IL24, PKLR, SIAH1, CFL1, MOSPD3, RTN4R, GCAT, CCR2, PLGRKT, HSF2, H2BC7, H2BC4, SUV39H1,
LRP2, PER1, DSTYK, PRC1, DIXDC1, FGFBP1, ADCY8, CDA, RTN3, L1CAM, STAB2, JUP, HLF, TSPAN15, MACROH2A1, RELCH, B3GAT2, PRM3, TMEM165, DVL3, STARD5, CEBPE, AK6, KCNA2, SERPINB6,
CDK7, TIMP2, AOC3, TSC22D3, MGP, DNAI4, SLC24A1, GRM4, TASOR2, FGF18, BMPR2, TAF12, LRRC1, MYL12A, PTPRJ, FRS3, PIK3CA, SREBF2, CCKAR, FOXP2, RFX1, RPA2, CCL3, CD46, SDC1,
NANOGP1, PKD2, ERN1, SLC25A16, MTM1, STRA8, CPB1, XBP1, TAT, PPP2CB, ADCY9, PBX3, CHPF, CIRBP, DDX21, SERPINE2, POLE4, ZNF689, PES1, FGF20, SET, KLF12, AKAP9, NRCAM, ZHX1,
YAP1, BCL2L11, HMGB1, EFNA2, KIF5B, WWTR1, SLC52A3, NTSR1, H1-6, VILL, PTGER4, NEFH, THBS2, UBA52, ZNHIT1, CTF1, GUCY2D, MEF2D, NEDD4L, STIM2, PPEF1, CDK5, NPR1, SMARCA2, TJAP1,
STK26, FGF23, GUCY2C, BOP1, SPRYD3, FPR1, HEY1, CENPT, PDS5B, ADRA2B, GRIN3B, PPP1CB, GPM6B, SLC23A2, SERPINE1, RELL1, HCN2, SMYD3, PPP5C, VPS72, SNRNP200, GADD45GIP1, ANXA11, LAP3, MPL,
ETNK1, SRPRA, CNTN2, LAMA1, MMP7, OR4C6, EMP2, CLDN6, EEF1A2, CUL1, HTR1A, C19orf33, TDP1, AURKB, SERPINB8, FOLR1, SSTR3, TAB3, F8, PPARD, NEK11, KRT18, CASZ1, CDC42EP2, NECTIN1,
CDT1, POLE3, XIAP, F3, SESN2, SOX1, GHSR, SERPINA4, APEX2, SRSF2, SRY, DUOXA1, NKX2-2, PCSK6, MC4R, SLC26A5, SNX25, CAMLG, CRISPLD1, FGD1, MAG, TYMS, AKR1B1, POLR1E, VIP,
HSPA5, NFE2L2, H2BC26, H2BC18, LEMD3, TOP3A, MFGE8, H2BC9, DLX2, CUX1, STK39, FKBP2, PEG10, ECHDC2, H2BC5, H2AC14, H2AC7, ELAVL4, KIF1C, MIF, H2AC12, F10, BLK, INSRR, PAPOLB,
RRM1, H2AJ, FGF3, PTX3, HOXC8, NQO1, OXSR1, HSPD1, CAVIN2, CABP4, HTT, THBS3, MACROH2A2, TRAK2, CDC37, KBTBD2, ULK2, KRT14, DIRAS1, RAB8A, TGFBR1, TTL, FFAR1, CREG1, SLIT1,
WNK4, H2AB1, NIF3L1, H2AZ2, EI24, EPHB2, H2AB2, NRIP1, DIAPH3, GABRB3, CCT4, HLA-G, KLF5, PICK1, MTHFD2, ATP2C1, RAD51, NOD1, PPP1R26, APLP1, CACNA1B, CRYZ, FHL2, NXF1, CLIC1,
CEP70, ZNF264, ENTR1, GLO1, PBK, TMA7, ETF1, TGFBR2, TAF13, ZNF185, TMBIM6, GPD1L, ST13, CALD1, LUM, PRL, ALG13
